PPP1R16B
Homo sapiens, miEAA, miRTarBase mature

microRNAs (59):
hsa-let-7b-5p, hsa-miR-103a-3p, hsa-miR-107, hsa-miR-1207-3p, hsa-miR-1251-3p, hsa-miR-1272, hsa-miR-1302, hsa-miR-1322, hsa-miR-147a, hsa-miR-223-5p, hsa-miR-2392, hsa-miR-3065-3p, hsa-miR-3122, hsa-miR-3152-3p, hsa-miR-3200-5p, hsa-miR-34a-3p, hsa-miR-3614-3p, hsa-miR-3660, hsa-miR-3664-3p, hsa-miR-3670, hsa-miR-3913-5p, hsa-miR-3921, hsa-miR-3934-3p, hsa-miR-4298, hsa-miR-4455,
hsa-miR-450a-1-3p, hsa-miR-4526, hsa-miR-4648, hsa-miR-4653-5p, hsa-miR-4682, hsa-miR-4710, hsa-miR-4747-5p, hsa-miR-501-5p, hsa-miR-5089-5p, hsa-miR-511-3p, hsa-miR-5196-5p, hsa-miR-574-5p, hsa-miR-581, hsa-miR-6165, hsa-miR-619-5p, hsa-miR-627-5p, hsa-miR-6506-5p, hsa-miR-6513-5p, hsa-miR-6716-5p, hsa-miR-6719-3p, hsa-miR-6730-3p, hsa-miR-6804-3p, hsa-miR-6807-5p, hsa-miR-6818-5p, hsa-miR-6828-5p,
hsa-miR-6849-3p, hsa-miR-6854-5p, hsa-miR-6867-5p, hsa-miR-7855-5p, hsa-miR-7977, hsa-miR-8069, hsa-miR-873-5p, hsa-miR-887-5p, hsa-miR-924
